Organism: Homo sapiens
Source: Probes & Drugs

Targets (7):
- ALDH1A1 (aldehyde dehydrogenase 1 family member A1): biochemical pActivity 4.6
- HPGD (15-hydroxyprostaglandin dehydrogenase): biochemical pActivity 4.55
- HSD17B10 (hydroxysteroid 17-beta dehydrogenase 10): biochemical pActivity 4.7
- KDM4E (lysine demethylase 4E): biochemical pActivity 4.45
- LEF: biochemical pActivity 5.5
- MAPT (microtubule associated protein tau): biochemical pActivity 4.6
- RORC (RAR related orphan receptor C): biochemical pActivity 4.85

Compound: PD226251
